Organism: Danio rerio
Source: Gene Ontology annotations
Aspect: molecular function
Evidence codes: IBA biological aspect of ancestor; IDA direct assay; IEA electronic annotation; ISS sequence or structural similarity

Genes annotated directly (2):
- lnx2a (ligand of numb-protein X 2a): enables, IDA PMID:26392552
- syvn1 (synovial apoptosis inhibitor 1, synoviolin): enables, IEA; ISS; IBA; ISS PMID:21911472

Genes annotated directly: contributes to, IBA (4):
fbxo44.1, nccrp1, anapc10, asb12a

Genes annotated directly: enables, IEA; IBA (72):
arel1, ark2ca, ark2cb, cblc, cbll1, dtx3, dtx3la, dtx4b, g2e3, hace1, hectd1, hectd2, hecw1b, hecw2b, herc3, LOC558876, marchf1, mgrn1a, mgrn1b, mib1, mkrn1, mkrn4, msl2a, msl2b, mylipa,
mylipb, neurl1aa, neurl1b, nosip, peli3, pja2, rag1, rbbp6, rc3h1b, rlim, rnf10, rnf111, rnf115b, rnf157, rnf166, rnf167, rnf19a, rnf20, rnf217, rnf26, rnf34b, rnf41, rnf43, rnf5, rnft2,
si:busm1-163l24.3, si:ch211-278j3.3, si:ch211-284e13.9, si:dkey-3h3.3, tmem129, toporsa, toporsb, trim2b, trim33, trim3a, trim3b, trim45, trim54, ube3b, ube3c, ube3d, ubr1, wwp2, zmp:0000000524, znrf1, znrf2b, znrf3

Genes annotated directly: enables, IEA; ISS; IBA (28):
ankib1a, arih1, arih1l, kcmf1, marchf5l, mdm2, mycbp2, pdzrn3b, rnf14, rnf144aa, rnf144ab, rnf152, rnf181, rnf185, rnf19b, rnf2, rnf25, rnf8, sh3rf1, shrprbck1r, siah1, siah2l, smurf2, traf6, trip12,
ubr3, uhrf1, znf598

Genes annotated directly: enables, IEA (87):
- ankib1b (ankyrin repeat and IBR domain containing 1b)
- birc2 (baculoviral IAP repeat containing 2)
- birc7 (baculoviral IAP repeat containing 7)
- cblb
- chfr
- cnot4a (CCR4-NOT transcription complex, subunit 4a)
- dtx2
- dtx3lb.2
- e4f1 (E4F transcription factor 1)
- fbxo40.2 (F-box protein 40, tandem duplicate 2)
- hectd3
- hecw1a
- hecw2a
- herc1
- herc2
- huwe1
- itchb
- lrsam1 (leucine rich repeat and sterile alpha motif containing 1)
- ltn1
- marchf11 (membrane-associated ring finger (C3HC4) 11)
- marchf4a (membrane-associated ring finger (C3HC4) 4a)
- marchf4b (membrane associated ring-CH-type finger 4b)
- marchf4bl (membrane associated ring-CH-type finger 4b, like)
- marchf6 (membrane-associated ring finger (C3HC4) 6)
- marchf7 (membrane-associated ring finger (C3HC4) 7)
- marchf8 (membrane-associated ring finger (C3HC4) 8)
- marchf9 (membrane-associated ring finger (C3HC4) 9)
- mid1 (midline 1)
- mul3
- nedd4a
- nedd4l
- peli1a
- rbck1 (RanBP-type and C3HC4-type zinc finger containing 1)
- rc3h2 (ring finger and CCCH-type domains 2)
- rchy1 (ring finger and CHY zinc finger domain containing 1)
- rfwd3 (ring finger and WD repeat domain 3)
- rnf115a (ring finger protein 115a)
- rnf123 (ring finger protein 123)
- rnf130 (ring finger protein 130)
- rnf144b (ring finger protein 144B)
- rnf168 (ring finger protein 168)
- rnf169 (ring finger protein 169)
- rnf170 (ring finger protein 170)
- rnf180a (ring finger protein 180a)
- rnf182 (ring finger protein 182)
- rnf213b (ring finger protein 213b)
- rnf220b (ring finger protein 220b)
- rnf40 (ring finger protein 40)
- rnf6 (ring finger protein (C3H2C3 type) 6)
- si:ch211-198k9.6 (si:ch211-198k9.6)
- si:ch211-216p19.6 (si:ch211-216p19.6)
- si:ch211-57f7.7 (si:ch211-57f7.7)
- si:dkey-183n20.15 (si:dkey-183n20.15)
- si:dkey-23f9.11 (si:dkey-23f9.11)
- si:dkey-23f9.12 (si:dkey-23f9.12)
- si:dkey-23f9.8 (si:dkey-23f9.8)
- si:dkey-23f9.9 (si:dkey-23f9.9)
- si:dkey-27d5.13 (si:dkey-27d5.13)
- si:dkey-27d5.4 (si:dkey-27d5.4)
- si:dkey-27d5.5 (si:dkey-27d5.5)
- si:rp71-45g20.10 (si:rp71-45g20.10)
- si:rp71-45g20.11 (si:rp71-45g20.11)
- stub1 (STIP1 homology and U-Box containing protein 1)
- traf1 (TNF receptor-associated factor 1)
- traf2a (Tnf receptor-associated factor 2a)
- traf2b (Tnf receptor-associated factor 2b)
- traf3ip2a (TRAF3 interacting protein 2a)
- traf3ip2b (TRAF3 interacting protein 2b)
- traf3ip2l (TRAF3 interacting protein 2-like)
- traf5 (Tnf receptor-associated factor 5)
- trim16 (tripartite motif containing 16)
- trim23 (tripartite motif containing 23)
- trim36 (tripartite motif containing 36)
- trim71
- trim8a (tripartite motif containing 8a)
- ttc3 (tetratricopeptide repeat domain 3)
- ube4a (ubiquitination factor E4A (UFD2 homolog, yeast))
- ube4b (ubiquitination factor E4B, UFD2 homolog (S. cerevisiae))
- ubox5 (U-box domain containing 5)
- ubr2
- ubr5
- wwp1
- zfp91
- zgc:174353 (zgc:174353)
- zgc:174355 (zgc:174355)
- zgc:174357 (zgc:174357)
- znfx1 (zinc finger, NFX1-type containing 1)

Genes annotated directly: enables, IEA; ISS (9):
marchf2, rnf213a, pias4a, rnf146, maea, nsmce1, ppp1r11, wdr24, pex2

Genes annotated directly: enables, IBA (57):
amfrb, ark2n, bard1, bspry, btr02, btr04, herc56.2, im:7152348, lonrf1, neurl1ab, pdzrn3a, rnf11b, rnf145a, rnf145b, rnf150a, rnf150b, rnf151, rnf208, rnf215, rnf216, rnf220a, rnf223, rnf34a, rnf44, sh3rf2,
sharpin, shprh, si:ch211-114c12.5, si:ch211-175l6.2, si:ch211-212k18.15, si:ch211-59o9.10, si:ch73-364h19.2, si:dkey-183c6.9, si:dkey-18p12.4, si:dkey-219e21.2, si:dkey-219e21.4, si:dkey-74k8.4, trim107, trim13, trim33l, trim35-10, trim35-13, trim35-14, trim35-21, trim35-22, trim35-23, trim35-25, trim35-33, trim35-34, trim35-4,
trim35-40, trim35-44, trim35-45, trim59, trim62.1, trim66, zmp:0000000662

GO term: ubiquitin protein ligase activity
Catalysis of the transfer of ubiquitin to a substrate protein via the reaction X-ubiquitin + S = X + S-ubiquitin, where X is either an E2 or E3 enzyme, the X-ubiquitin linkage is a thioester bond, and the S-ubiquitin linkage is an amide bond: an isopeptide bond between the C-terminal glycine of ubiquitin and the epsilon-amino group of lysine residues in the substrate or, in the linear extension of ubiquitin chains, a peptide bond the between the C-terminal glycine and N-terminal methionine of ubiquitin residues.
Identifier: GO:0061630
Synonyms: protein ubiquitination activity; ubiquitin ligase activity
Parent terms: is a ubiquitin-protein transferase activity; is a ubiquitin-like protein ligase activity
Child terms with annotated genes: ubiquitin-ubiquitin ligase activity (3); histone ubiquitin ligase activity (2)
